# kinetochore assembly (GO:0051382)

Organism: Caenorhabditis elegans
Source: WormEnrichr library GO Biological Process GeneRIF Predicted zscore
Set type: genes predicted for the term from their co-expression with genes already linked to it

Genes (200):
act-2 ani-1 apc-1 apc-17 apr-1 ari-1.4 aspm-1 athp-1 athp-2 B0205.9 bltp-2 bmk-1 brf-1 bub-3 C08F8.3 C49F5.6 C50B6.3 C50F2.2 capg-1 capg-2 ccep-97 cdc-5L cdk-1 cdl-1 cdt-2
ced-9 citk-1 citk-2 cku-70 crml-1 ctf-4 cyk-4 ddx-17 div-1 dna-2 dnsn-1 dpy-28 drp-1 drsh-1 dscc-1 dsh-2 duo-3 dut-1 ect-2 efl-1 emb-5 ergo-1 F10E9.3 F12F6.1 F33E11.3
F59E12.1 fcd-2 fzy-1 gld-3 glh-3 glp-1 gon-4 gpr-2 gsox-1 hat-1 hcf-1 hcp-1 hcp-2 hcp-4 hcp-6 him-1 him-17 hira-1 hrpf-2 hsr-9 icp-1 ifet-1 imb-2 imb-3 ints-7
isw-1 kle-2 klp-19 knl-1 lem-4 lex-1 lin-35 lin-5 lin-53 lin-54 mat-1 mat-3 mbtr-1 mcd-1 mcm-10 mcm-2 mcm-3 mcm-4 mcm-6 mcm-7 meg-4 mel-28 mes-4 mip-2 mre-11
msh-2 mtr-4 mus-101 mut-7 nasp-2 ndc-80 nefr-1 nemp-1 nmy-2 nop-1 npp-10 npp-14 npp-15 npp-19 npp-21 npp-3 npp-5 npp-6 npp-8 orc-1 orc-4 orc-5 pash-1 patr-1 pcn-1
pfs-2 phf-10 pig-1 plk-1 pola-1 pold-1 pole-1 ppm-1.D pqn-59 pri-1 prp-8 rad-51 rae-1 rcor-1 rga-3 rgr-1 rha-1 rif-1.1 rnr-1 rod-1 rpa-1 sas-1 scc-1 scc-3 sdc-1
sep-1 set-2 set-21 sftb-1 sin-3 skp-1 smc-3 smc-4 smc-6 smgl-2 smrd-1 snpc-4 spd-2 spd-5 spt-16 spt-5 srgp-1 srrt-1 sumv-1 swsn-2.2 swsn-7 syf-3 T07C4.3 T16G12.6 T19H12.2
tba-1 tba-2 tbb-1 tim-1 tlk-1 top-2 trcs-2 ubq-1 ubr-5 ulp-2 unc-71 vrk-1 wapl-1 wdr-5.1 wee-1.3 xpo-1 Y119C1A.1 Y24F12A.1 Y48G1C.8 Y53F4B.9 Y77E11A.7 ythc-2 zen-4 zyg-12 zyg-9
